Heloderma suspectum: curated Gene Ontology annotations
Source: UniProt-GOA
Evidence codes: ISS sequence or structural similarity

adenylate cyclase-activating G protein-coupled receptor signaling pathway (biological process, GO:0007189)
- Adcyap1 (Pituitary adenylate cyclase-activating polypeptide): involved in, ISS

insulin secretion (biological process, GO:0030073)
- Adcyap1: involved in, ISS

positive regulation of cytosolic calcium ion concentration (biological process, GO:0007204)
- Adcyap1: involved in, ISS

positive regulation of gene expression (biological process, GO:0010628)
- Adcyap1: involved in, ISS

positive regulation of growth hormone secretion (biological process, GO:0060124)
- Adcyap1: involved in, ISS

neuropeptide hormone activity (molecular function, GO:0005184)
- Adcyap1: enables, ISS

pituitary adenylate cyclase activating polypeptide activity (molecular function, GO:0016521)
- Adcyap1: enables, ISS

type 1 vasoactive intestinal polypeptide receptor binding (molecular function, GO:0031891)
- Adcyap1: enables, ISS

type 2 vasoactive intestinal polypeptide receptor binding (molecular function, GO:0031892)
- Adcyap1: enables, ISS
